Set: superficial stratum of Mam
Species: Mus musculus
Database: Enrichr library Allen Brain Atlas
Set type: genes expressed above or below the brain average in a brain structure
Resource: http://www.brain-map.org/

Up-regulated or higher (301):
Aaas Abcg2 Accs Acoxl Acrv1 Actl7b Adamts15 Adamts2 Ahnak Aknad1 Akr1b10 Aldh18a1 Aldh2 Aldh9a1 Alkbh3 Alox15 Alpi Amdhd2 Ano1 Apoc4 Appbp2 Aqp7 Arg1 Arhgap17 Arpc1b
Arsk Asb4 Asb5 Asb9 Atg7 Baiap2l1 Bex4 Bpifa1 Bsx Btn1a1 Btn2a2 C17ORF104 C19ORF47 C1qtnf6 C2ORF49 C4ORF33 C6ORF211 Capn9 Cav1 Ccl22 Ccn4 Ccnb1 Cd74 Cd79a Cdc42ep5
Cdh3 Cetn3 Chad Chpt1 Chrdl1 Chrm5 Chtf18 Cideb Clcc1 Clrn3 Cmklr2 Col5a2 COMMD3-BMI1 Cox16 Cp Crabp2 Crip3 Ctsz Cul7 Cwc25 Cxcl13 Cpn1 Cyp26a1 Cyp2e1 Cyp39a1
CYP3A5 Cytip Dapl1 Ddx47 Degs2 Dennd10 Dnajc24 Dnase1 Dnase2a Dock7 Dpm3 Dram2 Edar Edaradd Efcab5 Egf Emg1 Emp3 Eng F3 Fank1 Fars2 Fastkd5 Fbln1 Fbxo32
Fcgr2b Fcrl5 Fgfr4 Folr2 Foxj3 Foxred2 Foxs1 Frem1 Frem2 Frg1 G3bp1 Gatc Gfpt2 Ghrhr Gnb1l Gpat2 Gpr4 Gpx7 Grap2 Grhpr Grin2d Hadh Hars2 Haus4 Hck
Hdc Hemgn Hgd Hhat Hook3 Hoxd10 Htr6 Ifit1bl2 Ikzf1 Il17rb Il18bp Il1f10 Il21 Il6ra Ino80c Ints9 Isl2 Itln1 Kcnj8 Kera Kif17 Kif18b Klkb1 Krcc1 Krt14
Lap3 Lat Lias Lmbr1l LOC81691 Loxl3 Lsm2 Mageb16 Magt1 Mapkap1 Matn1 Me2 Mettl21a Mkrn1 Mmp3 Mogat2 Mpo Msi1 Msrb2 Mst1 Mthfd2 Mtmr10 Muc13 Mybpc2 Myh7
Myl12b Mylk Ncstn Nhlh2 Nipsnap3a Nkain4 Nkg7 Nmrk1 Nr1h3 Nudcd2 Nup155 Nupr1 Nutf2 Nyx Or6s1 OR7A17 P3h1 Pabpc4 Pabpc4l Pacrgl Panx3 Parvg Pax9 Pcbd1 Pdgfrb
Pdia5 Peli2 Ggt1 Phospho2 PIH1D3 Pilra Piwil4 Pla1a Plcd1 Plek2 Plpp5 Pold2 Pou2af1 Prr5 Psmg2 Pts Rab38 Rasgrp3 Rbm11 Rbmx2 Rbpms2 Recql5 Reep3 Rfx6 Rhebl1
Riok1 Rlbp1 Rnase4 Rnf135 Zfp36 Rnf170 Rnf40 Rpl12 Rpp21 Rps13 Rps6kb2 Rsbn1l Rsu1 Rwdd2b Ryr3 SAA2-SAA4 Sardh Sds Scara5 Sec31b Sema4a Serp1 Serping1 Shq1 Siglecl1
Skap1 Sla2 Slamf9 Slc17a2 Slc18a2 Slc5a11 Slc5a2 Slc6a20b Smad2 Smpd2 Sncaip Spag11b Spata4 Spon2 Stat5b Steap3 Sytl4 Tac2 Tceal7 Tgfbr1 Thbd Tigd2 Timm50 Tm9sf4 Tmc6
Tmem161b Tmem176a Tmem209 Tmem38b Tmem45b Tmem53 Tmem97 Tmprss11d Tnfrsf11b Tnk1 Txnrd2 UGT2B28 Unc119 Ung Usp1 Usp16 Usp50 Vma22 Vtn Vwa5a Wdr55 Wif1 Wnt6 Ythdf2 Zdhhc4
ZNF658

Down-regulated or lower (300):
KIAA1279 Sncb Golga1 Eif2ak1 Acy1 Commd7 Kansl2 Ankrd52 Lig3 Ercc1 Mrfap1 Ptprm Dync1h1 Pdpk1 Tmem98 Pgam1 Rab28 Ppil1 Abcg1 Rad23a Wdr7 Amd1 Kri1 Crebbp Atp6v1d
Letm1 Dhx36 Agpat4 ZNF398 Timm22 Ccnt2 Rufy1 Ufm1 Ppm1h Bcas2 Mid1ip1 C1ORF43 Tprg1l Kifc2 Slc32a1 Ankrd39 Ocln Ahcyl1 Tpr Higd2a Akr1e1 Cttnbp2nl Strap Cgn Btbd2
Gp2 Unc80 Barx1 Dpp6 Lmbrd2 Uxs1 Ppp2r5b Tbk1 Dctn1 Meis2 Ptprb Ehmt2 Net1 Park7 Tmem35a Ywhaq Sdhd Ate1 Khnyn Trappc8 Mrpl58 Smpd1 Stac Ipo8 Pstpip2
Gab3 Sparcl1 Stam Susd2 Raver1 Ywhah Terf2ip Cops3 Sik3 Smc3 Kcnk9 Mrps18a Dph3 Psme2 Bscl2 Camsap2 Lgmn Atxn2 Zfp385b Tm9sf3 C7ORF43 Msl1 Pex16 Tsr2 KIAA1377
Tcerg1 Srpk1 Nell1 Nup93 Dync1li2 Pdrg1 Kat14 Galr3 Rmi1 Ptrh1 Usp7 Ptgfrn ZNF597 Dync2li1 Nup188 Sik2 Sez6l2 Timm44 C5ORF34 Cul5 Cltc Gpr19 Cct5 Clec11a Sin3b
Sox8 Nav2 Mecr Dnttip1 Hdgfl2 fh Aatk Nfe2l1 Ccdc88a Por Plxnb3 Tnpo2 Prkcsh Ubr1 Jmjd1c Vps26c Gopc Slc22a17 Ncapg Prdm10 Tmx4 App Preb Pgp Aasdhppt
Fbxo7 Ttll1 Pdia6 Caskin1 Gng3 Mad1l1 Fbxl15 Ccdc92 Ophn1 Mtdh Med20 Htr1b Mrps26 C19ORF10 Rev3l Atp5pb Chd8 Aldh5a1 Sat1 Ndufa9 Dnajc27 Slc35b1 Rdh11 Ube4a Ywhaz
Hps1 Ift88 Trmt61a Kcnab1 Mon1b Plpbp Ticam2 Clpp Gfod2 Ccdc91 Lmtk2 Ubn1 Cnot7 Sgcb Frmd4a Virma Arid5b Stim2 Tmem106b Spsb3 Ranbp1 Commd3 Fxr1 Serbp1 Hexb
Plbd2 Cd8a Cdk5 Kif3c Mettl1 Gria3 Rp2 Flvcr2 Cdk8 Star Gak Ripor1 ZNF358 Abcc5 Tpd52l2 Dync2h1 Pter Brd2 Ppp5c Krt12 Rtn3 Brms1l Gpatch1 Cse1l Snx19
Abtb1 Atp2b2 Upk3a Snapc4 Dstyk Cops8 Trp73 Ntaq1 Bltp1 Ubqln4 C6ORF222 Cntnap1 Lrrn2 Ndufb7 Zfp800 Vapb Cap1 Ptpn9 Plekhm2 Pla2g4e Pgk1 Sh2b1 Hnrnpr Gpbp1 Ttll4
Upk1a Ncdn Naxd Snx14 Pdcd2l Mtg1 Adrm1 Nsa2 Cog4 St13 Gadd45a Nudt7 Oxsr1 Mettl3 Kif26a Pcdhb6 Scap Stk38 Fktn Wdr5b Ndufa2 Zfp366 Mrpl54 Pcdha12 Cdkn2a
Rnf7 Sdhb Fgf12 Ube4b Bccip Syvn1 Rhob Vkorc1l1 Mpi Rtl1 Asxl2 Lrrc36 Emp2 Large1 Snrpd1 Lamp1 Gria4 Pcgf3 Actr1a Rab11fip2 Ndrg4 Robo3 Psma5 Cttn Dpp8
